# tRNA dihydrouridine synthesis

Organism: Schizosaccharomyces pombe
Source: Gene Ontology annotations
Aspect: biological process
Evidence codes: IBA biological aspect of ancestor; IEA electronic annotation

The process whereby a uridine in a transfer RNA is converted to dihydrouridine.

Genes annotated directly (4):
- dus2 (tRNA dihydrouridine synthase Dus2): involved in, IBA
- dus3 (tRNA dihydrouridine synthase Dus3): involved in, IEA
- dus1 (tRNA dihydrouridine synthase Dus1): involved in, IEA
- dus4 (tRNA dihydrouridine synthase Dus4): involved in, IEA

Identifier: GO:0002943
Parent terms: is a tRNA modification
